Organism: Homo sapiens
Source: Harmonizome dataset HMDB Metabolites of Enzymes
Set type: metabolite
Association: protein-metabolite associations by manual literature curation
Measurement: association by literature curation

Genes (42):
PLA2G6, PLD1, PLA2G2F, ATP11C, PLSCR5, PLA2G1B, PLA2G10, PLD4, PLA2G4A, ATP8A2, PLSCR1, PLA2G3, ATP8A1, PLD3, CEPT1, ATP8B4, ATP10D, PLA2G5, PEBP4, ATP10B, PLSCR3, ATP11B, ATP10A, ABHD4, ATP8B2,
PEBP1, ATP8B1, PEMT, ATP11A, ATP8B3, PLA2G2E, SELENOI, PLTP, NAPEPLD, PLA2G12B, PISD, PLSCR4, PLA2G2D, PLD2, ATP9A, PLA2G4B, PLSCR2

Gene set: PE(20:2(11Z,14Z)/20:2(11Z,14Z))
Link: http://www.hmdb.ca/metabolites/HMDB09297
